# SMARCB1 (SWI/SNF related BAF chromatin remodeling complex subunit B1) (part 3 of 7)

Organism: Homo sapiens
Source: GTRD 20.06
Method: at least one ChIP-seq meta-cluster of the factor in the promoter, -1000 to +100 bp from the transcription start site

Bound genes, continued:
KLHL25, LRRTM4-AS1, STK26, LAP3, HCP5, UTP20, RHBDD1, EMILIN2, HNRNPH2, CROCC, IL10RA, AC002128.2, TACR2, FAM204A, PPP1R3F, DSEL-AS1, ZCWPW2, ENSG00000224361, TRBJ2-4, PSD2-AS1, EGF, RASSF6, PIK3C2B, EFNA2, MIR550A1,
CSPP1, STX6, NIFKP4, AC023790.2, GSS, ATP6V0D1, LRPAP1, MAT2B, ALG11, IL20RA, LDAH, SLC15A4, AC124276.1, ALDH9A1, ZNF717, BIRC6, PLEKHA3, EPC2, USF1, VNN2, SMPD1, Z99572.1, LOC124906551, IREB2, FRG1CP,
DUSP5, AHCTF1, ENSG00000182109, ATP8A1, H4C12, ZFYVE28, VTA1, HYAL2, PIGO-AS1, ENSG00000260081, UXS1, USP6NL, LINC02172, IFT54, GLG1, GBP5, SH3YL1, ENSG00000276609, KIDINS220, ZNF774, ANKRD10, CITED2, ZNRF3-AS1, SSU72-AS1, DRC9,
JAG1, NOB1, AC051619.8, ZNF277-AS1, ENSG00000276386, RNU6-450P, KLHL32, LINC02889, IL17B, ENSG00000233246, PYCARD-AS1, JAKMIP1, NHS, TTC19, ZFP36L2, SWSAP1, RSRP1, GFER, FSD1L, WWP2, AL162497.1, VAPA, AL445074.1, TRAIP, ENSG00000265888,
VGLL4, SEC63, DMKN, AC079447.1, LOC124904411, FEM1C, GAD2, WDR12, MCM10, ERMN, PRELID3BP5, SLC16A14, ENSG00000237234, JADE2, ENSG00000243479, IRAK2, EEF1A1P23, IDH1, MYBL1, LINC00957, CLCN6, POLR3B, SEPTIN1, PSMB3, NAT10,
AC009088.3, AMDHD2, BAALC, PEX14, DCTN1, MYO5C, CREB3L1, LINC02210-CRHR1, REPS1, FBXO27, AC009061.1, PRMT5-DT, CFAP69, ENSG00000233613, DTX3, SH2B3, FCHO1, KRABD5, MEIS1, RSL24D1, KRI1, ZNF20, AQP5-AS1, E2F2, SNORA16A,
WSB2, SUPT6H, UBOX5, ENSG00000203321, ENSG00000228274, RGS14, MAP3K1, ATP6AP1, RANBP3-DT, ARMH4, ALG10B, FAT1, SAP30, RAB32, FFAR2, SEPTIN7-DT, FHL1P1, PRR14, MKLN1-AS, MIER2, PLA2R1, ENSG00000277466, ZPR1, ENSG00000225506, TRMU,
EVA1A, BNIP1, ITPRIPL2, CTH, HEXA-AS1, SURF6, PGM2L1, ENSG00000227078, LOC730668, TTC41P, PHLDA3, STEAP2, ENSG00000277830, LYAR, PAFAH1B1, TRMT61B, PPP1R13L, PCTP, ENSG00000259441, ERVK3-1, XPO4, ENSG00000215158, PAXIP1-DT, MAP4K1, PPARGC1B,
BRINP3-DT, CIAO2B, FAM24B, APC2, ATP2A3, PRPF31, MIR5787, ENSG00000228481, AC011815.2, FAM117B, KRT7, RREB1, CAMTA1, LINC02015, ANO3, SGSM3, POU3F1, CHCT1, ANKS3, HOXC6, L2HGDH, KCTD9, ADCY6-DT, NUPR1, SUCLG2,
TJP3, RFX1, TLNRD1, ENSG00000258777, ENSG00000237517, LOC124903667, PUF60, PHYHIP, OXCT1, TPR, LINC02289, ARHGEF10L, RN7SL273P, CBLB, PRRX2, TEAD4, UFD1, RNF187, ATXN3, CPT1A, CMC2, ATXN10, LINC02891, ARHGEF6, KLHL27,
H4C11, UCN, MRPL17, SLC35B3, PLPPR2, KICS2, TXNDC11, BX255925.1, ENSG00000237784, VSIG1, SLC20A2, RNF212B, CXCL3, LINC00662, TTLL7, TERB1, RBM4, GFI1B, CD63-AS1, GAS5, BARHL1, BLMH, EGR3, KLHL26, SNAP23,
AC135388.1, NUMBL, HEBP1, ADORA2A, EFCAB6-DT, TMEM237, LINC02541, RNU6-9, A1BG, THAP1, SNORD54, KIF16B, S100A12, MLF1-DT, ZBTB46, TFPI2, CIMIP6, MARS1, AC018926.2, LOC115308161, FANCE, NDUFB7, AC013356.3, CSE1L, MRPL14,
RBFOX2, AC117394.2, HSF1, PC, RNU6-243P, LCLAT1, BLOC1S1, SPEF2, ENSG00000280003, LOC101927708, SNHG32, MOAP1, COPB2-DT, ENSG00000273249, MIR1251, LINC02324, TCF3, ORC4, IDH2, NCBP2AS2, ANLN, SRSF4, ZSWIM3, KCNC2, ENSG00000272274,
LOC105375303, NPR1, C17orf113, CTSB, SNORD55, ALDH6A1, ENTPD4, ENSG00000230024, TBPL1, NAA20, HDAC8, HEY2, FANK1-AS1, PRPF19, ATOSA, ILF2, CLSTN1, PRDM4, GLRX5, SUSD1, ENSG00000254780, MIR193BHG, SUGT1-DT, AC093512.1, KDELR1,
MGRN1, FSAF1, TOM1L1, RHOD, FGF18, ENSG00000228144, LARP1B, ENSG00000275559, MIR6068, MPI, PPP1R7, NDUFB8, MIR6512, WAPL, C7orf25, TMEM98, HK2-DT, LCA5L, ENSG00000185168, RUVBL2, TMPRSS11F, PIK3CA-DT, VSIG10, DTL, MKLN1,
NF1P6, ATP5MG, PIGG, GXYLT2, ENSG00000253196, AC079610.1, SDCBP, AC080078.1, AL117341.1, CATSPER1, ENSG00000144455, CFAP73, COX19, PLSCR1, BTBD7, HYOU1, ZNF761, ABCC12, COX5B, SACM1L, SRRM4, MAP2K6, CERS2, PPM1D, GS1-24F4.2,
DNAJC9, CDIN1, IKZF5, SNHG17, ACADS, ENSG00000261635, AK6, NRAV, TRNAU1AP, AC092431.1, FBXL9P, RWDD1, FOXJ1, PAPSS1, SLC47A1P1, KCNS3, RNU2-8P, ELMOD2, MORN4, AC073283.2, LINC02098, SRD5A1, AL138762.1, LINC01140, ULBP1,
AC106739.1, WDPCP, ABITRAM, ENSG00000255198, ULK3, CDH5, SP100, POLM, STX8, STIM2-AS1, CA8, VAV3-AS1, SAXO1, ENSG00000283245, CXXC1, DMXL1, WFDC21P, LOC105369885, L3MBTL3, TSKU, FAM86B3P, UPK3B, FAM184A, AGMAT, DDX1,
OGFOD3, LIPE, ENSG00000237126, ZBED6, ENSG00000259577, MYORG, DDX3X, GOLGA7B, MIGA2, MYO19, ENSG00000228288, ENSG00000249741, AC134043.2, SNX29P2, SYT14, ARF3, GRK2, AP1AR, RSBN1, USP6NL-AS1, CSGALNACT1, DCPS, CLN5, DNAJC7, ENSG00000257221,
DAB2, RIPOR3-AS1, ARHGEF2-AS2, ENSG00000188223, RNA5S12, CENPS, MIR3665, TRAPPC3, NAT9, MIR4276, RAE1, LOC105370792, AC099508.1, KLC4, ENSG00000262633, UBE2D4, TMEM150A, AC005779.2, B3GALT5-AS1, CYP4F26P, TRPC3, RAPH1, AL161756.1, C9orf78, DHX40,
USP27X-DT, ENSG00000250330, ENSG00000237753, STRN4, ZBTB2, RARA, KCNA3, YEATS2, CNTNAP3B, CD163L1, MTTP, ZNF490, SFT2D1, ENSG00000273084, POF1B, NIPSNAP2, TEX10, LINC01348, PPP2R3B, FBXL6, ENSG00000269460, STAU2, APLF, ARFIP1, MRPS15,
ZNF518A, ENPP1, TEPSIN, LOC124903523, CSGALNACT2, MRM3, TMEM109-DT, COL25A1, BUD23, MRPS6, HECW2, FRMD5, PBX3, LINC02724, LOC100128093, RBM3, CRLF3, RNU6-107P, ACTR3B, AL590666.1, ERICH6, NUCB2, SPRYD3, GPR143, SCD,
DSP, EYA1, CANT1, ENSG00000274605, PSCA, AL592071.1, FAM110B, ZNF212, CFAP99, DNAH7, EBAG9, ATXN7L3B, DCAF5, TRIM59, SNAP91, LIF, PPP6C, ETV6, NLRC5, MED22, DUSP12, POLD3, MRPS25, B3GALNT2, PLAUR,
ZNF271P, SNORD12C, AP1G1, PCDH1, PPCS, MTPAP, ETNK1, AC005597.1, MT-TD, ENO4, ENSG00000249776, ENSG00000188185, ZDHHC11, DIPK1C, CRIM1, SELPLG, ENSG00000264443, RN7SL736P, SNORD118, TP53I3, LOC124901990, CDV3, AEBP1, CRKL, TRMT11,
ENSG00000279329, TOMM40L, FERMT1, LRAT, SIL1, LONRF2, CLN6, LINC01843, ENSG00000271443, PXN-AS1, ENSG00000254279, CNIH3, MAP2K4, ENSG00000268230, SNRNP48, MIR4999, GALNT6, RAG1, H3P1, RNU5E-1, PPIL4, PDK1, AC084809.1, LRRN4CL, AF129075.2,
QARS1, COX15, LINC01260, AC135166.1, ENSG00000163156, JOSD2, CAPN15, PIP5K1B, CDH10, CRYZ, TRIM52, ACLY, EIF5B, CDC42EP2, AC239800.2, CNST, LGSN, DCAF7, TFAP2C, NQO1, KIF5B, AC079174.1, PYROXD2, DUSP8, LZTS1-AS1,
RGMA, LINC01990, AMMECR1L, ENSG00000250762, FAM21EP, PPP1R18, CDH2, PERM1, SH3GL2, DDAH2, HYCC2, ENSG00000274922, TMA7B, SLC39A1, PRKAR1B, ENSG00000273942, CDK4, ABCD3, AGAP2, OLFM1, WASHC4, MRPS33, SLC25A30, ZNF252P-AS1, TALDO1,
AC099066.1, DLC1, CAMK2N2, LINC02987, ENSG00000261717, SNORA80B, DPH2, MAPK8, ENSG00000236643, AC015726.2, ENSG00000260498, DST, ENSG00000256500, CAMKK2, KRABD4, TRIM14, HLA-F, AL449266.1, RACK1, RSAD1, ENSG00000248751, NDUFA2, RNU6-925P, PAK1, PODXL2,
TMEM121, LOC102724624, LINC00216, SLFN11, ECE1, VANGL2, HSD17B7P2, MN1, CHIT1, KRT10-AS1, MIR30A, DDX6, HPS4, SFXN1, AC010319.5, CSF2RA, RBSN, ZNF2, TAS1R1, CARTPT, POLR2L, RNF10, ENSG00000273904, AC107072.1, KMT2B,
GGCTP1, FRS3, FHL1, BOD1L1, BRK1, CRYBG2, ZNF56P, LINC01363, ENSG00000270607, HPSE, ZFAND2A-DT, CDK11A, FTCD, SPSB4, ADGRL3, PIGB, SNU13, AC009560.1, ZNF341, TEFM, PROSER3, FBRSL1, LOC124902280, ZNF445, PEDS1,
LANCL1, ZNF527, SCLY, ENSG00000271991, CERS4, VWC2, LCMT2, ALS2, NCMAP, AL031432.3, USP9X, LYSMD1, H2BC13, LOC107984195, CABLES1, ENSG00000236255, AC098614.1, RPS21-DT, CREB3L2-AS1, ATG13, DCAF15, PARVA, PTAFR, UBAP2L, TAGLN,
BRAP, UBE2F-SCLY, PRSS21, AHI1-DT, ENSG00000227179, CCNG1, RAB3GAP1, SKP2, NXPH1, ENSG00000237892, AUP1, JARID2, KLF14, GALK2, FZD1, STUM, DPY19L4, C1orf53, SPHK1, BRCC3, LINC02126, DIP2B, PARN, DKKL1, ATP6V1A,
MXD1, DEPDC1-AS1, CC2D1B, CXCL16, ENSG00000267314, ENSG00000225981, HEATR5A-DT, NBPF3, ZBED4, RBMX, AL358613.2, LGALS3BP, PSTPIP2, PLCH1, AGPAT3, ARHGEF12, PPFIA1P1, TAPBP, PGAP4, ENSG00000283156, TRIM34, TMCO4, INO80D, ATL1, AC113418.1,
SNIP1, UBR4, IK, UPF1, ITK, AC092295.1, ENSG00000256407, ENSG00000215105, AC008667.1, RNF146, URB2, ENSG00000255899, PGLYRP2, BRSK2, LRRN1, DLGAP4, AF129408.1, ZNRF3, PRR5-ARHGAP8, DUS3L, LOC124902923, ID1, DYNLT2, HIRIP3, TASP1,
MDN1, ENSG00000253695, ENSG00000274322, CATSPER2P1, FLYWCH2, ABLIM1, ZNF354B, SUPT16H, ENSG00000277269, TCTN1, AC005921.2, ARHGEF37, GSTP1, PHLDB1, AL133551.1, LUCAT1, RPSAP62, SORBS1, RASL11A, AL035425.2, AL627171.1, URAD, MPP4, GALNT4, METTL16,
NCAM1-AS2, LIAS, ZMAT2, SERINC2, NBPF15, HRK, ENSG00000227634, KBTBD11-OT1, HOXC10, LOC105371899, UBL7-DT, CORO2A, ENSG00000251604, ENSG00000228839, SMIM19, ENSG00000197099, RNASEH2C, SCAMP1, CDC37L1-DT, ENSG00000281676, SELENOT, CILK1, CD68, RCC1L, S1PR1,
DGCR5-1, ENSG00000279908, MIR4733, AL583852.1, BLTP3B-DT, CD9, BRD10, AC008735.2, PCSK2, PACC1, MTAP, CUX1, ENSG00000280212, FIGNL1, CD24, SMIM14-DT, AL049536.1, KIF20B, TRBJ2-5, ANKZF1, ENSG00000214826, MFSD2B, SRSF7, AC012313.9, ATP6V1C2,
BEX3, SH3BGR, EEF1DP1, LOC101928093, KREMEN2, TRIB3, RIOX2, HMOX2, PSMA1, LINC01943, ENSG00000257327, AC114956.3, ENSG00000214369, AL391069.3, WARS2-AS1, MIR548AP, ENSG00000279048, NDUFS4, PCDHB14, SMG9, FADS3, HERC4, KBTBD6-DT, RBMS3-AS3, CDC42EP4,
DNAI7, MCM3AP-AS1, WDR70, PKNOX1, OLFML3, MAOA, NDUFV1-DT, ATP5PD, TMEM219, ADGRL4, SERBP1, FUBP3, LOC93429, PKP4-AS1, EGR1, MDM2, ZNF432, GLYR1, AC233992.3, PDK4, AC090826.2, COX6CP5, TONSL, UBALD2, SEC31B,
CDH24, ENSG00000237301, ZNF74, DGAT2-DT, FDFT1, CLEC16A, AL513324.1, ENSG00000249262, ENSG00000270252, ENSG00000243766, GNAS, LMO7-AS1, NME3, ENSG00000283663, RABGEF1P1, TMEM120A, GLB1L, LHX8, C3, RGCC, SLC14A1, ZNF564, TOGARAM1, MTOR, ZMIZ2,
RIMS2, ENSG00000261459, ARHGAP23, CABYR, KPNA7, ENSG00000231513, ENSG00000260641, RHCE, PARD3B, FYB1, GPR139, APEX1, NKILA, SYN1, UBXN11, LMO3, ANK3, ENSG00000235679, HS3ST2, ARMC2, B4GALT5, TTC12-DT, C1R, ABHD8, CABCOCO1,
CREBRF, IL27RA, ENSG00000231160, MPC2, ENSG00000260735, EFCAB5, SOCS3, MID1, ARNT2-DT, ILDR2, PRKRA, UFSP1, EFNB2, TP53INP2, DNAJC14, ANAPC4, CAD, NMNAT1, BRCA2, WNT5B, DGLUCY, INPP5F, ENSG00000258957, MKS1, LYPLAL1-DT,
VAV2, KCND3, CMIP, ZFP37, ENSG00000250620, AC118755.1, IGSF3, PLK1, CLSTN2-AS1, DIAPH1, GATD1-DT, TRAF3IP2, DPH5, ZNF251, TMEM59L, CNNM2, ZSCAN5A-AS1, ENSG00000255267, ENSG00000233937, PDE1C, EHBP1L1, GEMIN2, COPZ1, ENSG00000275839, AC026803.2,
CYP51A1, NPPB, ENSG00000259066, ZFP82, PIK3CB, IGKV6D-41, EEIG2, WNT5A-AS1, AC026780.2, ENSG00000267591, GIGYF2, ENSG00000223653, CALCR, SAV1, MKRN2OS, XPO7, ELK3, C19orf33, ENSG00000255471, LRRTM4, RALY, MTA1, NMRK1, INKA1, COPS7B,
KRAS, DENND2A, FBXO32, IFT80, B3GAT3, HSPA6, TM2D2, HSPA1B, GABRA1, CBX5, MSH3, EEIG1, MIR193A, PRP4K, IGF2BP3, PPP1R11P2, UBR3, PCNT, AC005759.1, UBB, ZNF160, UFD1-AS1, AL355075.4, DHH-AS1, RNF144B,
LSM2, REXO2, EMC10, SPMIP5, RABEP2, AKAP10, LMTK3, PRRC2A, MRGPRF-AS1, VIPAS39, IQCN, AC016405.2, RRM1, SLC25A48-AS1, AP006621.4, ZNF703, MRPL13, ENSG00000243440, SPATA7, AC132872.2, NAP1L4, CHTF8, MIR5091, SEC24B-AS1, KANSL2,
ZNF17, GTF2H2C, NRGN, RAB40B, GRWD1, CEP164P1, SSBP4, SEC61A1, CCNO, PSME2, AL355490.2, FAM180A, PCAT19, PTPRA, ADPRM, LMAN1L, ARL6IP4, RPL21P116, ZNF229, TAF9, ANKRD33B, ADAM2, GAS2L3, ALDH3A1, BAP1,
IPO8, MYCNOS, ZNF611, AL592146.1, CHKB, ENSG00000259522, ALKAL2, ENSG00000181135, IGF1, BMP1, MIR153-1, MIR193B, NSFL1C, CD99L2, PPM1F, ULK1, POR, ASNSD1, STON1-GTF2A1L, CDC20-DT, CYREN, LINC02104, YIPF3, LRMDA, LGALS8,
STRIP2, RBKS, SH2D7, FAM168A, UCP1, ATXN7L3, ADH5, RHOB, SETD1B, AC090607.5, ENSG00000228393, FRMD4B, LOC105369908, ENSG00000235021, SUPT3H, ACVR1B, HYMAI, SNORD61, DKK1, NUS1, OPRD1, SACK1F, CPNE2, KRTAP2-4, RELCH,
Telomerase-vert, RDM1P5, PHKG1, RNU6-268P, DLG5, RBM15-AS1, EPM2A-DT, MINK1, IL6-AS1, PCBP4, SNRNP70, ATN1, ARHGAP27, AC125613.1, USP22, RRAGC-DT, MISFA, AC004160.1, FIBCD1, RPP25L, FDX1, MTCH1, ZNF701, AC004917.1, BLOC1S6,
LRFN4, SPOUT1, CTIF, ZNF467, ENSG00000258569, MCM7, SH3GL1, CXCL8, AC105020.6, PSMG2, UBE2G2, PPIL3, PLEKHG4, FOXN3, ENSG00000258082, RPAP2, LDLRAD4, PPIAP68, SLC27A3, SNRPC, ENSG00000253133, CPNE5, LRRC3-DT, COPS3, POLR1HASP,
ENSG00000272994, AC009720.1, RPL23A, MIR181C, WDR48, ZIC3, CRB2, FAM234A, SRPK1, CHD1L, SERHL2, MFF, SLC9A2, FHL3, TRIM62, AC024267.6, CRLS1, MAP3K2-DT, JAK3, TMEM41A, ENSG00000227486, ENSG00000249240, BCAP31, GTF2F2, RBIS,
MTX2, INTS10, FBXO45, ESPN, CKAP2L, RPL17-C18orf32, CRAMP1, NEUROG1, CECR2, BTG1, DVL2, TIPE1, NDUFB2-AS1, LOC124903956, FBXO6, LAMTOR4, LINC02179, AC092634.4, HSPH1, FUZ, NFATC2IP, CBX3P2, AC105219.2, WDFY3-AS2, AKAP8,
ENSG00000272282, ENSG00000223714, ZNF738, MATR3, ENSG00000278752, TAP2, ZNF644, SIX1, ENSG00000255400, DNAI3, EVPL, NME1-NME2, SLC25A6, PINX1, AREG, GSAP, C1orf35, PDE3B, NSMF, WDR64, MDH1B, EPCAM, SCAND3, NUBP2, CAMLG,
ENSG00000231304, PDE6G, TET2, AC245014.1, ASIC1, AC022884.1, PGBD4, TAFA2, BICRA-AS2, AC243585.1, AK5, ESRP2, TMEM256, TRABD-AS1, ZNF668, SLC25A42, NLRX1, AC023509.3, COL4A5, BBLN, JUNB, AC009126.1, ENSG00000272933, ENSG00000223935, PCOLCE,
ENSG00000259867, DDX19A, GUCY1B1, LHFPL2, FAM20C, RNGTT, P2RX2, RGS12, KSR1, STK31, ZBTB41, SLCO3A1, ST20-MTHFS, CCL27, TMEM164, ZNF839, HDGF, PLA2G7, ADAMTS19, IRAK3, SH2D4A, ALAS1, RPS13, NOL7, MIR548H3,
CDK20, TRIP4, GMPR, FUT8, ZNF747, CYP4F3, DCUN1D4, DVL1, GTF2I, TMEM242, LINC00365, ANKRD50, ENSG00000267827, AC009511.2, SMAP2, CDADC1, PIANP, CEBPZOS, UTP4, CHRM1, APEX2, ENSG00000203497, ENSG00000280186, CSKMT, RERG,
SLC25A13, MT-ND1, ENSG00000255992, DNAL1, AL157413.1, TRBJ2-6, ENSG00000277782, C1GALT1C1L, LIFR, PDSS1, NT5E, INTS6L, MARCHF7, KLC1, AC064807.3, MIR181A2HG, EPS8L1, FLVCR2, ARMH3, PRDM1, FBN1-DT, HMGCLL1, CDK15, NSG2, F11,
AC100793.2, LNX2, TRAF4, ENSG00000265257, AC112907.1, PSAP, GRINA, KDM5B, ARHGEF19, AFF4, COMMD4, ENSG00000206417, CHRM1-AS1, PCED1A, ARRDC3-AS1, AC091820.2, ENSG00000223473, LOC93463, MAGI2-AS3, ACVR2B, GTF3A, VEZT, JMJD7-PLA2G4B, TCHP, Z97205.2,
NRSN2, JTB-DT, EIF3A, LYSMD2, ZEB1-AS1, MRE11, CCDC43, ENSG00000244573, PSMD5, DDOST, SVOPL, CSTF3-DT, PSMG4, BACE1, SNHG18, CCT6B, RAD54L, ENSG00000187695, NXPE3, DOCK3, ENSG00000260742, TMEM208, AP003419.2, RADIL, CDT1,
ENSG00000275294, LENG8-AS1, VPS39, GLI3, NGRN, RNA5SP22, TMEM139, LMBR1L, SLC46A1, NAA30, COX11, ENSG00000250264, PTPRN, EIF4E1B, STRA6, ZWILCH, LINC00954, TMEM141, HPS1, ZNF833P, ENSG00000261349, ACBD4, ENSG00000268061, BOLA3-DT, AL136298.1,
LOC124904686, RDH5, UQCRC2, FLJ46284, AC245014.3, IGFBP6, ENSG00000234571, UNG, TEX264, RBM10, DYRK1A, MTX1, DRC4, CELF1, ENSG00000270330, PER1, SLC27A2, SEL1L3, DESI1, TIMM22, ATXN7, AHNAK2, ENOPH1, SMARCAL1, LRRC40,
FGGY, AC008676.1, DLST, IGFL4, LINC02356, ENTPD3-AS1, ILF3, ENSG00000260851, PTPN2, MIR3168, RARRES2, EIF4A3, GID8, RN7SL496P, SMARCA2, ING4, TCEAL9, SLC9A7, RUMY1, SEMA6A, ARHGAP24, GOLIM4, ALDH16A1, CLIP1, FAM184B,
DDO, URI1, RPL6, DDX60L, GPR85, CRIM1-DT, PAIP2B, RMC1, NPNT, KCTD3, STEAP3, AC010632.1, SEH1L, UQCC3, AL357558.1, ENSG00000198106, GBX2-AS1, TASOR2, DYNC1LI2, MRPL43, VDAC3, RNU6-1160P, WDR54, KANK4, ZSWIM8,
NKIRAS2, IPO9-AS1, ENSG00000276784, NRN1, RPS2P46, SARNP, ADAT1, ENSG00000270604, ZYG11B, SUN1, ZFP42, NUDT16, TMC1, ALPK2, ENSG00000228242, DYSF, MOV10L1, AC073263.2, AL158847.1, PGD, FDX2, ZNF653, WNT11, UQCC6, FXYD2,
TANC1, LOC124906712, MAFG, RNF224, NMUR1, MICOS10-DT, PTCHD1, QNG1, SPECC1L-ADORA2A, ENSG00000250770, KDM2B, KCNB2, ENSG00000183308, SPEF1, PELI2, LCN12, TBC1D22B, SLC30A5, CCDC102B, TP53I11, CEP250, SCAT8, ZNF607, PDGFD, PRC1,
TRIP13, CAPN2, AC107241.1, ENSG00000231909, JMJD1C, BCCIP, AC084018.2, ZNF10, RALGAPA2, MSI2, LMAN2, PYCR1, MS4A6E, TMEM25, FAAP20, PMS2, MRPL27, FANCG, ELOA, SWI5, MAPK14, IL4R, EXOC4, FLT3LG, ENSG00000279075,
ENSG00000206828, UBE2Q2, HOXA9, ZNF84-DT, CCNL2, ABCD1, ZNF433, RBM47, STX1B, PARP10, URGCP, LRRC20, ENSG00000253633, PDXDC2P, ENSG00000261071, ANKRD20A18P, DSCAM-AS1, GK5, OSBPL1A, ZHX3, VPS37B, ENSG00000279362, SLC44A4, H2BC9, PHLDA2,
HECTD1, P3H1, ENSG00000214347, AL450468.2, ZNF702P, METTL15, MYT1L, ETV4, UPK3A, AP003068.1, PTGS1, FCHSD2, EIF1AD, PDGFA-DT, NBPF19, AC246785.3, ENSG00000253702, FRG1-DT, SLC35E1, ENSG00000280155, RELB, BMPR2, LMTK1, UBE2J1, ENSG00000230731,
TMX3, C2orf78, C7orf57, IPO4, DBI, MIR3666, LYPLAL1, RNU6-864P, DIS3L-AS1, RHOT2, ZNF84, ARHGEF26-AS1, MIR425, FHAD1, LOX, RBM7, FER1L4, FOXD1, PAXIP1, MIR563, CHRD, NACA4P, QTRT2, ABCA5, DUSP15,
FAR2, PUS3, ENSG00000283528, FXYD6-FXYD2, AC091045.1, RIPK1, ARRB1, CDHR4, CPZ, TRIQK, FAM168B, TUBA8, RPS19BP1, SUMO2, GTPBP2, RAB34, TTLL9, ENSG00000267002, CDK10, MKNK1, RPS6KB1, ACTR6, USP7-AS1, SOX9, LIN9,
DNAH3, RFC3, ENSG00000255073, PTK2, ENSG00000283189, SYNPO, AC106789.1, RPL7A, MTHFD2P7, PRXL2C, APOL2, UBXN1, PIGZ, AC138811.1, AC114271.1, PRR11, B4GALT4, ERAL1, SEMA4F, MFAP3, ENSG00000233825, ENSG00000238290, ENSG00000227068, AC012358.3, SP2,
H3C1, GCNT1, CBR1, RNU6-566P, KRT15, TMEM253, AC083880.1, ZFAND3, DNAJC18, RNA5SP21, AL158151.3, H4C3, EPCIP-AS1, MAD1L1, BCAM, BRCA1, RHOH, ENSG00000244560, EMC4, SCYL2, SMIM29, GPATCH2L, ENSG00000235510, USP47, DUT-AS1,
IFT88, STIM2, RGS19, A1BG-AS1, SCRN3, BRINP3, TSEN15, MIR2113HG, AL589990.1, ENSG00000254489, MYDGF, USP28, DSC3, SPATA1, ASRGL1, ENSG00000228901, PSMA5, ENSG00000258989, ENSG00000259943, RNF19B, ZCCHC17, DISP3, CIB1, UBAP2, NECTIN4,
MIR126, TMEM14C, ANKRD13B, LARGE1, MCRIP1, MRPL20-AS1, FBXL3, SACK1B, RNU6-188P, LYVE1, CCDC85A, MUTYH, GBX1, NEIL2, MINDY2, PABPC5-AS1, UBE2K, GPR83, SNX4, LOC100419046, ZCCHC14, CARMIL3, ABCC5, ASAP3, NAMPT,
CDK7, PELP1, KLRG2, ENSG00000227438, ZC3H14, LIN37, LINC01013, H2BC21, SAC3D1, EXOSC1, CACTIN-AS1, ENSG00000233871, DCLK1, AL356441.1, NFE2L2, LINC02762, SLC25A53, TRAV38-2DV8, ZNF892, TRGV5P, LOC105369165, LINC02175, ENSG00000261759, ZNF586, AP005203.1,
FZD7, GALT, AC010271.2, RNU6-535P, TIMP3, EGLN3, CFAP97, ENSG00000230530, CARM1, SH3GL3, UBFD1, LOC124900228, ENSG00000273047, SHF, PPP2R5C, RNU6-397P, LOC124904546, ZNF133, ENSG00000280344, CFAP20DC, NCF4-AS1, CCSER2, RP1L1, INTS5, COQ7-DT,
ENSG00000260992, FTSJ1, ATF7, SH2B1, CTPS2, TMEM92, SMOX, AL355607.1, HOXB9, LOC112268411, VWA8-AS1, GMDS, RAB5B, HEY1, CLCF1, G6PD, ARHGAP31-AS1, YBX1P7, SHLD1, AL023881.1, LOC124900193, DDX59-AS1, NRN1L, ZNF678, GDF9,
ALKBH4, USHBP1, B3GALT5, AC091212.1, MIR6090, ACADM, ROR2, CNOT6L, VPS33B-DT, CCDC30, PRKG1-AS1, PPT2, AP003119.1, SERPINB1, FKBP11, ROPN1L, TXNRD1, ENSG00000225398, PIGN, COG6, YAE1, DUSP7, MIR545, NSUN2, ANXA9,
RPS5, ENSG00000257839, SCRN1, TWF1, TMEM14B-DT, PLEKHA4, MT-TI, UQCR11, PKD2, SLC19A3, WDR86-AS1, ENSG00000253390, LINC00612, AC008522.1, SNX3, FOXP1, KIAA1671, EIF4EBP3, SIVA1, MLH3, AL592494.2, RPL34, LINC01776, CPSF1, ENSG00000256966,
SNORA71E, POU3F2, AC092611.3, SHISA2, PCGF3, N4BP1, METRNL, ENSG00000234967, ZNF800, ST8SIA5, KLLN, PLEKHG6, DECR2, MAST3, ULBP2, CLN8-AS1, SLC25A37, MCOLN3, SRPK2, MYO1F, LEPROTL1, THBD, FNDC1, RUNX3, ENSG00000271200,
SELENOK, ENSG00000255236, TRAPPC12, PTGER2, AF111167.1, NLK, TILRLS, DDR1, LMF1, NPAT, MIR4439, FOXO1, SATB2-AS1, TXNL4A, ABCE1, RCOR2, ENSG00000280299, RNU6-960P, BCL2L12, MYL6B, AC022613.2, IL32, DENND4A, SNHG33, MTURN,
ENSG00000178636, IL6ST, LOC100422399, HSD17B7, SERPINA11, SLC6A15, WWTR1-AS1, MRPS35, NRAD1, AP000879.2, RILPL2, CCDC91, ENSG00000225422, LOC100289230, ENSG00000167807, ETV5, FZD4-DT, ENSG00000280277, ADAMTS2, EDARADD, PIERCE2, ENSG00000277524, LOC100420879, HEPH, EOGT,
TSPAN9, DLGAP3, SGK3, DLEU2, FAM217B, RDH13, MALT1, ENSG00000196096, NAV2-AS3, NPC1, GFUS, RPS24P12, CDYL, PYCARD, IPO7, STAG3L5P, BRIX1, VPS37A, ZNF367, RBM18, TOM1, SP6, DENND2D, SELENOP, ENSG00000280987,
COMMD9, HEATR4, CNGA1, VEZF1, PIK3R4, TMEM140, GABBR1, LOC124902453, CCDC106, TNS1, HMCN2, FAM20B, SLC17A3, PKP4, RNF217-AS1, RUNX2, ZFPL1, C22orf39, ZNF420, CLCN2, PTGER1, CYP27B1, AL137856.1, MIR130AHG, ENSG00000223791,
ENSG00000260537, AC091133.3, PSMB10, SULT2A1, AC005696.1, AL512288.1, PAFAH1B2, BLTP3B, MIR4434, HDDC2, DPY19L3, TRIM35, DHTKD1, GPLD1, FYN, FAM229B, AL033381.2, ZNF799, Z99774.1, AP5M1, BDH1, RPL13AP26, TSPAN18, TAF1A, CSRNP3,
PAAF1, ENSG00000232238, ANGEL1, GNAZ, ENSG00000269533, ENSG00000280904, RNU6-497P, POLR2F, ENSG00000272896, LIMK1, C4orf33, SDC2, PPIL1, BIN2, FEM1B, ATAD2, CKB, HNRNPH3, TTC5, CLOCK, OTUD7A, VPS13B-DT, PANK4, ENSG00000181222, ENSG00000250644,
HEMK2, MIR449C, CFAP68, SIX4, ENSG00000259370, ZNF326, ENSG00000278144, EOMES, ZNF652, STMN3, RPS20P29, SHB, CDK2AP2, GARS1, H2AC20, DERL1, DNAAF3-AS1, LETM2, PHF8, CASP8AP2, GPRIN2, CKLF-CMTM1, KCNK12, ENSG00000271099, CETN3,
AP4S1, RCC2-AS1, RNU1-6P, ARL14, GPC5, EIF3F, RBM23, PPIL2, SDK2, LINC02873, TRMT44, AL353801.3, LAMC1, CCDC28A-AS1, DHRS3, PRR3, ATP8B1, AC087521.3, FGF20, EHD3, GEMIN6, AC090617.1, CALML5, GRM1, PPP1R9A,
AL022157.1, ENSG00000142539, ECHDC2, HDHD5, TCF7, AL451007.2, SH3BP5L, TRIP6, TOX-DT, FAR2-AS1, AC093010.2, PLK5, ZNF540, GPRC5D-AS1, MTG1, SP7, ZFP41, CNKSR3, MAPK6-DT, RPA3, AC002480.2, ZNF83, PPP2CA, RNASE4, MSL3P1,
LNX1, ZEB1, ENSG00000215878, SLC41A1, NUTM2A-AS1, CD164, PIK3CD, AOC1, GIT1, MYH9-DT, SCG2, ZNF674, ZNF391, ODAD4, NR4A1, ENSG00000235408, AC123595.1, ENSG00000268790, MIS18A, MARCHF6-DT, GATD1, WNT4, LOC102546299, MYL5, PTGFR,
GLS, PLPBP, ANAPC16, AC048383.1, TMEM105, MYO1D, CSRP2, IFFO1, RAB30-DT, ACTN1, RN7SKP123, CEP83, MARCHF10, ENSG00000242770, RNA5S11, TIMP2, LOC105375992, ENSG00000276302, FERRY3, ORAI2, IQSEC2, ZNF860, ALKBH7, AKAP6, TCF25,
FARSA, RNA5SP204, PRKCH, IGF1R, HEMK1, MIR4512, AC024575.1, UBQLN1-AS1, ENSG00000259424, GGT7, NEGR1, SSPN, GSTO1, AGPAT5, NDFIP2-AS1, WDR7, LOC124902045, DACH2, ZNF443, SKAP2, MPLKIP, LOC105376429, AC004637.1, ENSG00000186184, AL139118.1,
CHST11, PTP4A2, ZNF559, DACT3-AS1, DIAPH1-AS1, AC027801.1, CAPG, AAMDC, GNAO1, STARD9, LINC01359, KLKB1, C19orf81, NIPAL2, CLBA1, FLOT1, AL445685.1, AC003991.1, PPP3CB-AS1, GPCPD1, SLC45A4, FXN, ST3GAL2, MAP7D1, HAGHL,
OTUD6B-AS1, STX4, GDF5, DLX2, PAQR9-AS1, ZNF805, PFN4, ENSG00000177822, SPR, ZHX1-C8orf76, ENSG00000260475, RPL24, KAZALD1, C1orf54, VTRNA1-2, CLCN5, ZNF205, MRPL18, SLMAP, NES, TMEM14B, SNHG1, SLC39A6, RAB30, SNRPD1,
MIR4259, SNORD38B, ENSG00000224086, IL1RAPL2, SAXO6, FSTL1, ZMYM4, ENSG00000240579, TOR1A, LINC02984, SLC20A1, BABAM1, SRSF1, DCTPP1, TRIM26, AP3B2, TECR, FMR1, KLF2-DT, ENSG00000258311, H2BC14, KCNT1, CDCP2, ENSG00000249927, DIPK2A,
ENSG00000258674, HACD3, BMP4, GRIK4, CYP11A1, HES6, CMTM4, TXK, CBX3, TEX30, COA6-AS1, GNMT, ENSG00000224727, ORMDL3, USP19, ENSG00000174715, ATP12A, PEX2, RPF1, ENSG00000230118, ELMOD3, RO60, RASL10A, ENSG00000232273, TLCD2,
GCAWKR, ENSG00000224758, CYTH3, TUFT1, PLCG1-AS1, CDC14A, PCCB, INSL6, C1orf94, SUCO, ENSG00000272752, CTBP2, DNAJC30, SNX22, NUP35, EI24, EEF2KMT, AC073050.1, BMP2K-DT, MIR3180-5, RAB10, ENSG00000132204, GRIA2, HARS1, CSNK1D,
CASK, KCNC4-DT, SLC1A5, MPZL1, RNY4, PARP9, JHY, KRIT1, CRTC3, RBP4, PDLIM4, FAM13B, SOX12, ARHGEF7-AS2, FLNC-AS1, PHYH, NDUFS8, NPR2, DLX2-DT, ENSG00000253379, ENSG00000254854, ELOVL1, SHQ1, GPR3, PTTG1,
SUGP1, AL117335.1, ENSG00000257052, STMP1, AL645939.4, STYX, ENSG00000248903, TTLL13, ENSG00000283000, RRS1, LRRC23, HERC3, RND2, AC008957.3, KIAA2012, ENO2, AC008572.1, MRPL20, BRAF, KRTAP5-AS1, FAM120B, COX5A, CHST12, ZSWIM2, RAB4A-AS1,
DSG1-AS1, ETV3, ENSG00000232725, NAPRT, RAD52, GUK1, OGFR, PLIN3, GPR137B, ZNF561, AC116025.2, RN7SL101P, HYDIN, RNU6-869P, PPP2R2A, MED25, GIPC1, RBL1, NR2C2, USP7, TIGD4, RRP9, GMNN, RNU6ATAC11P, ADAM28,
KRTAP1-5, LACC1, AC090630.1, RPN2, SEC62, ATP5PF, CARS2, TMEM40, MARCHF5, C12orf75, GAB1, RNF4, PLD3, COA5, TBC1D8B, SEC23IP, ACTG1, INTS7, MPP1, ECHS1, AC010542.2, ATP6V1H, CAMK2D, MIR4757, ZNF562,
BLOC1S4, FAM114A2, PLAC8, MRPS9-AS1, GINS2, MRPS12, RN7SL531P, FBXO8, UQCC2, MRPL33, POGLUT1, RASL11B, ZFR, FXYD5, RBP1, ENSG00000283430, ENOX1, ENSG00000258101, TJAP1, KANK1, BCR, SNN, POP4, MINPP1, CCDC174,
TRAM2-AS1, AC067750.1, MT-TL1, FN3KRP, ZBTB42, NUDT3, LIPT2, ARRDC2, NFYB, SMNDC1, AL033528.2, ATPAF1, LINC03052, NTNG2, LOC101929270, SMYD2, EFCAB11, CENPS-CORT, TMEM254, ENSG00000196951, OSGIN1, AC016027.1, UBASH3B, ATAT1, AC022211.3,
RN7SL832P, PANX2, FAM50A, CDK16, AC025766.1, CCDC159, TLR6, AC090912.1, AC130650.2, SNORD33, QSOX1, GPRIN3, ATXN1, RNA5SP283, EIF4E, ALMS1, FNIP1, GUSBP2, RALGAPA1, MUC1, TMEM41B, AC010327.5, MIR584, CDO1, XPO6,
KCNQ5, TCERG1, ENSG00000184220, MIR6089, RUFY2, GALNT2, ITGB4, SMDT1, ENSG00000235214, B3GNT5, PABPC5, TAB1, PSORS1C1, AP1S3, MIR301B, APH1A, CNGA4, ANKRD34C-AS1, CDC6, PAFAH1B3, HILPDA, ENSG00000215790, JADE3, AGPAT4, SLC30A7,
CALHM2, PALD1, TANGO6, DTYMK, INTS6P1, RCAN3, PSMD14, KNOP1, SYNGR3, ENSG00000229862, ENSG00000261886, AL357314.1, ENSG00000196605, COQ6, ENSG00000276089, ENSG00000261227, INHBB, ENSG00000276206, AC051619.7, ENSG00000231856, YBX3, CPED1, USP21, AC010198.1, NIM1K
